# vacuole fusion, non-autophagic

Organism: Mus musculus
Source: Gene Ontology annotations
Aspect: biological process
Evidence codes: IBA biological aspect of ancestor; IMP mutant phenotype

The fusion of two vacuole membranes to form a single vacuole.

Genes annotated directly (3):
- Vps16 (VSP16 CORVET/HOPS core subunit): involved in, IBA
- Ykt6 (YKT6 v-SNARE homolog (S. cerevisiae)): involved in, IBA
- Hid1 (HID1 domain containing): acts upstream of or within, IMP (occurs in secretory granule) PMID:27751232

Identifier: GO:0042144
Synonyms: homotypic vacuole fusion; homotypic vacuole fusion (non-autophagic); homotypic vacuole fusion, non-autophagic; vacuole fusion (non-autophagic)
Parent terms: is a vacuole fusion
